Organism: Saccharomyces cerevisiae S288C
Source: Gene Ontology annotations
Aspect: biological process
Evidence codes: IMP mutant phenotype; IPI physical interaction

Genes annotated directly (1):
- CLF1 (Clf1p): involved in, IMP PMID:10445879; IPI with PRP40 PMID:10445879; IPI with MUD2 PMID:10445879; IMP PMID:12509417

GO term: cis assembly of pre-catalytic spliceosome
Assembly of a spliceosomal complex containing the intact pre-mRNA and all of the spliceosomal snRNPs. This occurs when the tri-snRNP associates with the pre-mRNA and associated snRNPs in an ATP-dependent manner.
Identifier: GO:0000354
Parent terms: is a protein-RNA complex assembly; part of spliceosomal complex assembly; part of mRNA cis splicing, via spliceosome
